Disease: atrial septal defect 6
Species: Homo sapiens
Database: GenCC gene-disease validity submissions
Identifier: MONDO:0013123

Genes (1):
- TLL1 (tolloid like 1): limited (autosomal dominant, Ambry Genetics); strong (autosomal dominant, PanelApp Australia) PMID:18830233 PMID:27418595; limited (autosomal dominant, G2P) PMID:18830233
